# phospholipid catabolic process

Organism: Nakaseomyces glabratus CBS 138
Source: Gene Ontology annotations
Aspect: biological process
Evidence codes: IEA electronic annotation

The chemical reactions and pathways resulting in the breakdown of phospholipids, any lipid containing phosphoric acid as a mono- or diester.

Genes annotated directly: acts upstream of or within, IEA (4):
- PLB1 (lysophospholipase family protein)
- PLB2 (lysophospholipase)
- CAGL0E02321g
- CAGL0H03575g

Identifier: GO:0009395
Synonyms: phospholipid breakdown; phospholipid catabolism; phospholipid degradation
Parent terms: is a phospholipid metabolic process; is a lipid catabolic process; is a organophosphate catabolic process
